Phenotype: Exudative vitreoretinopathy
Organism: Homo sapiens
Source: Human Phenotype Ontology gene annotations
Identifier: HP:0030490
Parent terms: is a Vitreoretinopathy

Genes with this phenotype in their diseases (9):
- FZD4 (frizzled class receptor 4): exudative vitreoretinopathy 1 (OMIM:133780, 1/2)
- TSPAN12 (tetraspanin 12): exudative vitreoretinopathy 5 (OMIM:613310)
- LRP5 (LDL receptor related protein 5): Osteoporosis-pseudoglioma syndrome (ORPHA:2788, frequent); exudative vitreoretinopathy 1 (OMIM:133780, 1/2); exudative vitreoretinopathy 4 (OMIM:601813)
- BAP1 (BRCA1 associated deubiquitinase 1): Kury-Isidor syndrome (OMIM:619762, 1/11)
- CTNNB1 (catenin beta 1): exudative vitreoretinopathy 7 (OMIM:617572); severe intellectual disability-progressive spastic diplegia syndrome (OMIM:615075, very rare)
- VCAN (versican): Wagner disease (OMIM:143200, occasional)
- ZNF408 (zinc finger protein 408): exudative vitreoretinopathy 6 (OMIM:616468, 6/6)
- ITGAV (integrin subunit alpha V): immune dysregulation, neurodevelopmental defects, and colitis (OMIM:621375, 1/2)
- NDP (norrin cystine knot growth factor NDP): exudative vitreoretinopathy 2, X-linked (OMIM:305390)
